WARS2 (Homo sapiens): relations recorded in curated interaction databases

WARS2 interacts with APP (BioGRID) [PMID 21832049]; ATXN1 (HPRD) [PMID 16713569]; CCDC85B (HPRD) [PMID 16189514]; CDK18 (HPRD) [PMID 16189514]; CDK2 (HPRD) [PMID 9632813]; CDK9 (HPRD) [PMID 11884399]; CEP76 (HPRD) [PMID 16189514]; CLPP (IntAct/BioGRID) [PMID 26058080, 31056398, 32628020]; COX8A (BioGRID) [PMID 34079125]; CS (BioGRID) [PMID 34079125]; DVL3 (HPRD) [PMID 16189514]; EFEMP2 (HPRD) [PMID 16189514]; EFTUD2 (BioGRID) [PMID 28515276]; FHIP2B (IntAct) [PMID 34882091]; FKBP6 (HPRD) [PMID 16189514]; GATD3 (BioGRID) [PMID 32877691]; GFM1 (BioGRID) [PMID 32877691]; GRSF1 (BioGRID) [PMID 32877691]; HMG20A (HPRD) [PMID 16189514]; HNF4A (BIND) [PMID 14988562]; HSCB (IntAct/BioGRID) [PMID 28380382]; KCNRG (HPRD) [PMID 16189514]; KRTAP4-12 (HPRD) [PMID 16189514]; MAN2B1 (BioGRID) [PMID 35831314]; MDH2 (BioGRID) [PMID 32877691].
WARS2 interacts with MGST3 (IntAct) [PMID 29568061]; MRM1 (BioGRID) [PMID 29568061]; MRPL58 (BioGRID) [PMID 32877691]; MRRF (BioGRID) [PMID 32877691]; MTIF2 (BioGRID) [PMID 32877691]; MTIF3 (BioGRID) [PMID 32877691]; MTRES1 (BioGRID) [PMID 32877691]; NECAB2 (HPRD) [PMID 16189514]; PDHA1 (BioGRID) [PMID 34079125]; PDK1 (IntAct/BioGRID) [PMID 29568061]; PMPCB (BioGRID) [PMID 32877691]; POLR2A (HPRD) [PMID 9632813]; RBPMS (HPRD) [PMID 16189514]; RFX6 (HPRD) [PMID 16189514]; RHOXF2 (HPRD) [PMID 16189514]; RMND5A (IntAct/BioGRID) [PMID 26186194, 28514442, 33961781]; SSBP1 (BioGRID) [PMID 32877691]; STX11 (HPRD) [PMID 16189514]; TBRG4 (BioGRID) [PMID 32877691]; TRMT61B (IntAct/BioGRID) [PMID 29568061]; TSC22D4 (HPRD) [PMID 16189514]; TSFM (BioGRID) [PMID 32877691]; USHBP1 (HPRD) [PMID 16189514].